GO term: kinase binding
Species: Sus scrofa
Database: Gene Ontology annotations
Description: Binding to a kinase, any enzyme that catalyzes the transfer of a phosphate group.
Identifier: GO:0019900
Parent terms: is a enzyme binding
Child terms with annotated genes: protein kinase binding (424); phosphatidylinositol 3-kinase catalytic subunit binding (1)
Aspect: molecular function
Further genes annotated only to more specific terms: 409
Evidence codes: IBA biological aspect of ancestor; IEA electronic annotation

Genes annotated directly (1):
- PARP8 (poly(ADP-ribose) polymerase family member 8): enables, IBA

Genes annotated directly: enables, IEA (55):
- CEBPA (CCAAT enhancer binding protein alpha)
- STRADA (STE20 related adaptor alpha)
- DAB2IP (DAB2 interacting protein)
- PTPN22 (protein tyrosine phosphatase non-receptor type 22)
- TELO2 (telomere maintenance 2)
- PER1 (period circadian regulator 1)
- UBQLN1 (ubiquilin 1)
- CDC37 (cell division cycle 37, HSP90 cochaperone)
- CRY2 (cryptochrome circadian regulator 2)
- TTI1 (TELO2 interacting protein 1)
- ATF5 (activating transcription factor 5)
- TRIP6 (thyroid hormone receptor interactor 6)
- MYCN (MYCN proto-oncogene, bHLH transcription factor)
- RB1 (RB transcriptional corepressor 1)
- LOC100158069 (Fc receptor-like protein 3)
- DLG3 (discs large MAGUK scaffold protein 3)
- GADD45A (growth arrest and DNA damage inducible alpha)
- DLG1 (discs large MAGUK scaffold protein 1)
- WWC2 (WW and C2 domain containing 2)
- DGKD (diacylglycerol kinase delta)
- CDKN2D (cyclin dependent kinase inhibitor 2D)
- CRY1 (cryptochrome circadian regulator 1)
- PINK1 (PTEN induced kinase 1)
- DGKQ (diacylglycerol kinase theta)
- AP2A2 (adaptor related protein complex 2 subunit alpha 2)
- TOLLIP (toll interacting protein)
- CTNNB1 (catenin beta 1)
- RASGRP3 (RAS guanyl releasing protein 3)
- JAKMIP3 (Janus kinase and microtubule interacting protein 3)
- DLG4 (discs large MAGUK scaffold protein 4)
- PPP2R5A (protein phosphatase 2 regulatory subunit B'alpha)
- STUB1 (STIP1 homology and U-box containing protein 1)
- RAD23A (RAD23 homolog A, nucleotide excision repair protein)
- EIF4ENIF1 (eukaryotic translation initiation factor 4E nuclear import factor 1)
- TNS2 (tensin 2)
- TNFAIP3 (TNF alpha induced protein 3)
- DLG2 (discs large MAGUK scaffold protein 2)
- SNAI1 (snail family transcriptional repressor 1)
- JAKMIP2 (janus kinase and microtubule interacting protein 2)
- CRK (CRK proto-oncogene, adaptor protein)
- FAS (Fas cell surface death receptor)
- TRADD (TNFRSF1A associated via death domain)
- TTC28 (tetratricopeptide repeat domain 28)
- CHIA (chitinase acidic)
- PIP5K1A (phosphatidylinositol-4-phosphate 5-kinase type 1 alpha)
- HTT (huntingtin)
- EEF1A1 (eukaryotic translation elongation factor 1 alpha 1)
- PFKM (phosphofructokinase, muscle)
- TAX1BP1 (Tax1 binding protein 1)
- JAKMIP1 (janus kinase and microtubule interacting protein 1)
- TIAM1 (TIAM Rac1 associated GEF 1)
- CNOT9 (CCR4-NOT transcription complex subunit 9)
- CAB39 (calcium binding protein 39)
- EMP2 (epithelial membrane protein 2)
- SGO1 (shugoshin 1)

Genes annotated directly: enables, IBA; IEA (6):
WWC1 WDCP MYOM1 PARP16 SIT1 WWC3
